OMIM Gene-Disease Associations
Organism: Homo sapiens
Source: Harmonizome
Disease- or phenotype-causing gene mutations for heritable human diseases or phenotypes curated from biomedical publications

## ?monilethrix
OMIM mapping confirmed by DO. [SN]. (Human Disease Ontology, DOID_0050472)
Genes: KRT83

## c7 deficiency
Genes: C7

## c9 deficiency
Genes: C9

## favism
A glucosephosphate dehydrogenase deficiency characterized by a hemolytic reaction to consumption of broad beans. (Human Disease Ontology, DOID_13628)
Genes: G6PD

## hyperbiliverdinemia
Genes: BLVRA

## neurofibrosarcoma
Genes: MXI1

## keratoconus 2
Genes: KTCN2

## keratoconus 8
Genes: KTCN8

## keratoconus 1
Genes: VSX1

## oculoauricular syndrome
Genes: HMX1

## cherubism
OMIM mapping confirmed by DO. [SN]. (Human Disease Ontology, DOID_1856)
Genes: SH3BP2

## hyperlysinemia
An amino acid metabolic disorder that involves an abnormal increase of lysine in the blood. (Human Disease Ontology, DOID_9274)
Genes: AASS

## c6 deficiency
Genes: C6

## microhydranencephaly
Genes: NDE1

## dysplasminogenemia
Genes: PLG

## synesthesia
Genes: SYNSTH

## propionicacidemia
An organic acidemia that involes a nonfunctional propionyl CoA carboxylase affecting conversion of aminio acids and fats into sugar for energy. (Human Disease Ontology, DOID_14701)
Genes: PCCA, PCCB

## beckwith-wiedemann syndrome
A syndrome characterized by overgrowth (macrosomia), an increased risk of childhood cancer and congenital malformations. (Human Disease Ontology, DOID_5572)
Genes: CDKN1C, H19, KCNQ1OT1, NSD1

## dent disease
A renal tubular transport disease that is characterized by tubular proteinuria, hypercalciuria, calcium nephrolithiasis, nephrocalcinosis and chronic kidney failure and has_material_basis_in X-linked recessive inheritance of mutations in the CLCN5 gene or OCRL1 gene. (Human Disease Ontology, DOID_0050699)
Genes: CLCN5

## alagille syndrome
A liver disease that is characterized by an accumulation of bile in the liver resulting from a reducted number of liver small bile ducts. (Human Disease Ontology, DOID_9245)
Genes: JAG1

## dent disease 2
A renal tubular transport disease that is characterized by tubular proteinuria, hypercalciuria, calcium nephrolithiasis, nephrocalcinosis and chronic kidney failure and has_material_basis_in X-linked recessive inheritance of mutations in the CLCN5 gene or OCRL1 gene. (Human Disease Ontology, DOID_0050699)
Genes: OCRL

## denys-drash syndrome
An autosomal dominant disease that is characterized by the association of diffuse mesangial sclerosis (DMS), male pseudohermaphroditism with a 46,XY karyotype, and nephroblastoma that derives_from an abnormality in the WT1 gene (Wilms' tumor suppressor gene). (Human Disease Ontology, DOID_3764)
Genes: WT1

## achromatopsia-3
Genes: CNGB3

## alagille syndrome 2
Genes: NOTCH2

## cerebrotendinous xanthomatosis
A xanthomatosis that is characterized by a deficiency in the production of the bile acid, chenodeoxycholic acid that has_material_basis_in autosomal recessive inheritance and results in cholestanol deposition in the brain and other tissues and with elevated levels of cholesterol in plasma. (Human Disease Ontology, DOID_4810)
Genes: CYP27A1

## trigonocephaly 1
Genes: FGFR1

## adermatoglyphia
Genes: SMARCAD1

## alport syndrome
A monogenic disease that is characterized by glomerulonephritis, endstage kidney disease, and hearing loss. (Human Disease Ontology, DOID_10983)
Genes: COL4A5

## bohring-opitz syndrome
Genes: ASXL1

## partington syndrome
Genes: ARX

